Organism: Homo sapiens
Source: Rat Genome Database disease ontology annotations
Evidence codes: ISO sequence orthology

Genes annotated directly (1):
- LTBP2 (latent transforming growth factor beta binding protein 2): ISO PMID:24908666

Disease: posterior dislocation of lens
Identifier: DOID:14199
Parent terms: is a globe disease
